# congenital disorder of glycosylation

Organism: Rattus norvegicus
Source: Alliance of Genome Resources disease annotations
Evidence codes: IEA electronic annotation

A carbohydrate metabolic disorder that involves deficient or defective glycosylation of a variety of tissue proteins and/or lipids.

Associated genes (8):
- Agl (amylo-alpha-1,6-glucosidase and 4-alpha-glucanotransferase): implicated via orthology, IEA based on agl-1 (Cel)
- Alg1 (ALG1, chitobiosyldiphosphodolichol beta-mannosyltransferase): implicated via orthology, IEA based on ALG1 (Sce)
- Alg3 (ALG3, alpha-1,3- mannosyltransferase): implicated via orthology, IEA based on ALG3 (Sce)
- Atp6ap2 (ATPase H+ transporting accessory protein 2): implicated via orthology, IEA based on ATP6AP2 (Dme)
- B4galt1 (beta-1,4-galactosyltransferase 1): implicated via orthology, IEA based on B4GALT1 (Hsa)
- Nus1 (NUS1 dehydrodolichyl diphosphate synthase subunit): implicated via orthology, IEA based on NUS1 (Sce)
- Ogt (O-linked N-acetylglucosamine (GlcNAc) transferase): implicated via orthology, IEA based on Ogt (Mmu)
- Pmm2 (phosphomannomutase 2): implicated via orthology, IEA based on PMM2 (Hsa)

Further genes annotated to more specific terms (61):
- Alg11 (ALG11, alpha-1,2-mannosyltransferase)
- Alg12 (ALG12, alpha-1,6-mannosyltransferase)
- Alg13 (ALG13, UDP-N-acetylglucosaminyltransferase subunit)
- Alg2 (ALG2, alpha-1,3/1,6-mannosyltransferase)
- Alg5 (ALG5, dolichyl-phosphate beta-glucosyltransferase)
- Alg6 (ALG6, alpha-1,3-glucosyltransferase)
- Alg8 (ALG8, alpha-1,3-glucosyltransferase)
- Alg9 (ALG9, alpha-1,2-mannosyltransferase)
- Atp6ap1 (ATPase H+ transporting accessory protein 1)
- Cad (carbamoyl-phosphate synthetase 2, aspartate transcarbamylase, and dihydroorotase)
- Camlg (calcium modulating ligand)
- Chek1 (checkpoint kinase 1)
- Cog1 (component of oligomeric golgi complex 1)
- Cog2 (component of oligomeric golgi complex 2)
- Cog3 (component of oligomeric golgi complex 3)
- Cog4 (component of oligomeric golgi complex 4)
- Cog5 (component of oligomeric golgi complex 5)
- Cog6 (component of oligomeric golgi complex 6)
- Cog7 (component of oligomeric golgi complex 7)
- Cog8 (component of oligomeric golgi complex 8)
- Ctns (cystinosin, lysosomal cystine transporter)
- Ddost (dolichyl-diphosphooligosaccharide--protein glycosyltransferase non-catalytic subunit)
- Dhrsx (dehydrogenase/reductase X-linked)
- Dolk (dolichol kinase)
- Dpagt1 (dolichyl-phosphate N-acetylglucosaminephosphotransferase 1)
- Dpm1 (dolichyl-phosphate mannosyltransferase subunit 1, catalytic)
- Dpm2 (dolichyl-phosphate mannosyltransferase subunit 2, regulatory)
- Dpm3 (dolichyl-phosphate mannosyltransferase subunit 3, regulatory)
- Edem3 (ER degradation enhancing alpha-mannosidase like protein 3)
- Galnt2 (polypeptide N-acetylgalactosaminyltransferase 2)
- Get4 (guided entry of tail-anchored proteins factor 4)
- Gmppa (GDP-mannose pyrophosphorylase A)
- Igf1 (insulin-like growth factor 1)
- Igf2 (insulin-like growth factor 2)
- Igfals (insulin-like growth factor binding protein, acid labile subunit)
- Igfbp3 (insulin-like growth factor binding protein 3)
- LOC120093860 (phosphomannomutase 1-like)
- Magt1 (magnesium transporter 1)
- Man2b2 (mannosidase, alpha, class 2B, member 2)
- Mgat2 (alpha-1,6-mannosyl-glycoprotein 2-beta-N-acetylglucosaminyltransferase)
- Mogs (mannosyl-oligosaccharide glucosidase)
- Mpdu1 (mannose-P-dolichol utilization defect 1)
- Mpi (mannose phosphate isomerase)
- Pgm1 (phosphoglucomutase 1)
- Pgm5 (phosphoglucomutase 5)
- Pmm1 (phosphomannomutase 1)
- Rft1 (RFT1 glycolipid translocator homolog)
- Slc35a1 (solute carrier family 35 member A1)
- Slc35a2 (solute carrier family 35 member A2)
- Slc35c1 (solute carrier family 35 member C1)
- Slc37a4 (solute carrier family 37 member 4)
- Slc39a8 (solute carrier family 39 member 8)
- Srd5a3 (steroid 5 alpha-reductase 3)
- Ssr4 (signal sequence receptor subunit 4)
- Stt3a (STT3 oligosaccharyltransferase complex catalytic subunit A)
- Stt3b (STT3 oligosaccharyltransferase complex catalytic subunit B)
- Stx5 (syntaxin 5)
- Tmem165 (transmembrane protein 165)
- Uggt1 (UDP-glucose glycoprotein glucosyltransferase 1)
- Vma12 (vacuolar ATPase assembly factor VMA12)
- Vma22 (vacuolar ATPase assembly factor VMA22)

Identifier: DOID:5212
Synonyms: carbohydrate-deficient glycoprotein syndrome; carbohydrate-deficient glycoprotein syndromes; congenital disorders of glycosylation
Parent terms: is a physical disorder; is a carbohydrate metabolic disorder
Child terms with annotated genes: congenital disorder of glycosylation type I (37); congenital disorder of glycosylation type II (28); developmental and epileptic encephalopathy 50 (1); alacrima, achalasia, and impaired intellectual development syndrome (1)
